# utilization of nitrogen source: decreased (allantoin)

Organism: Candida albicans SC5314
Source: Candida Genome Database phenotype annotations

Genes whose perturbation gives this phenotype (1):
- PPR1 (Ppr1p): null, homozygous diploid, classical genetics PMID:27321996

Parent terms: is a utilization of nitrogen source: decreased
